Jund (jun D proto-oncogene, AP-1 transcription factor subunit) (part 2 of 4)
Mus musculus, TFLink, small- and large-scale evidence

Targets, continued:
Arfip1, Naip2, Zfp280b, Gtf3c1, Gbp2, Ldaf1, Or5v1, Mettl1, Zdhhc21, Cgas, Bcs1l, Iqsec2, Polb, Zbtb4, Rab22a, Nrbp1, Prkra, Jmjd7, Hebp2, Cmpk2, Cldn10, Slc22a5, Azi2, Notch4, Trap1,
Numb, Trpc1, Cnot6, Rbbp5, S1pr1, 1700064H15Rik, Rnf166, Get1, Wdr5b, Mcm3ap, Tspan3, Zfp646, Plxna1, Man1c1, Orc1, Rtl8b, Cog8, H2-Eb2, Nfkbil1, Aars2, Nectin1, Atg4c, Habp2, Wbp4, Pim3,
Cwc25, Ric8a, Iglj2, Gtf3c3, Fgl2, Hectd2, Dync1h1, Gm10643, Ccna2, Vkorc1l1, Cdk5, Exosc9, Traf4, Ranbp17, Psmd8, Gse1, Lcn2, Ddt, Snx10, Nol7, Ice1, Arhgap1, Slc8b1, N4bp3, Tspan15,
Mocos, Pdlim5, Dele1, Eci1, Ubr2, Asnsd1, Zfp292, Tm2d1, Il1rn, Brcc3, Tigd5, Slc39a8, Wfdc17, Ska2, Nwd1, Ap1s2, Haghl, Tac4, Mast1, Ncdn, Asgr2, Ptpn7, Rasgrf2, Trappc6b, Wiz,
Trbv1, Nrm, Cbll1, Uaca, Creb3l2, Zfp458, Arsg, Ilf2, Shpk, Mrps25, Pilra, Tnfrsf13b, Rubcnl, Pecr, Mmp7, Rab11fip2, Pik3ip1, Cfap57, Cfap77, Ccdc18, Ccl25, Sri, Gm10964, Cars2, Slc31a2,
Btbd10, Tlcd2, Tubb5, Pmepa1, Cryzl2, Alg12, Ncf2, Ss18l2, Efcab7, Zrsr2, Gria3, Maml1, Fmc1, Asic5, Surf6, Pacrgl, Msrb1, Hsd17b11, Arhgef2, Elp6, Atf6b, Suox, Hars2, Cebpzos, Hipk2,
Gls, Psmb7, Ccl17, Kpna7, Cep68, Zbtb42, Ccnb1, Itpr2, Scpep1, Yju2b, Aunip, Tmem80, Lime1, Klhl36, Vnn3, Dusp1, Arv1, Ehd1, Pnma1, Fbxl12, Sox6, Zbtb6, Gm20431, Uba3, Gpr35,
Snx15, Megf9, Sdccag8, Klhl35, Cmtm3, Arf5, Acrbp, Prcc, Chchd1, Zfp1007, Best1, Diras2, Ppib, Zscan22, Pias4, Cdan1, Isyna1, Desi2, Ifi27l2a, Myadm, Ubn2, Zfp943, Prr5l, Cep57, Slc60a2c,
Rex1bd, Fancd2, Ptpn6, Tent5a, Man1b1, Atp5mg, Bckdha, Cnpy4, Emid1, Ccdc51, Slc26a11, Mrpl34, Il17re, Ppia, Gm43517, Zfp1008, Stac3, Ncbp1, Ccr7, Flnb, Nkd2, Cpsf7, Kpna4, Trmu, Vbp1,
Micall2, Gpr15lg, Il23a, Mrpl18, Adam17, Stxbp6, Mocs2, Pign, Pspc1, Numa1, Cox15, Uqcc3, Tgds, Trub1, Slc6a12, Pmaip1, Eif4ebp1, Evl, Usf3, Cirsr, Zfp825, Snip1, Psmc1, Setd1b, Eif2d,
Tmem222, Nkapd1, Rbfox2, Rgs10, Penk, Fnip1, Chrd, Cage1, Trnau1ap, Prpf4b, Extl2, Cd82, Pcdh1, Ddc, Tnfsf10, Calm3, Imp4, Rpp30, Pam, Nup50l, Gng12, Tmem209, Cfap45, Zfp961, Ergic1,
Pcdhgc4, S100a16, Hrh1, Tafa2, Fbxl20, Smyd5, Vps45, Prxl2c, Cklf, Iars1, Itgax, Gm15557, Hmga1, Hp1bp3, Kif5b, Far1, Gm20715, Zfp746, Farp1, Copz2, Cgref1, Kifc3, Usp54, Pcdhga12, Map3k4,
Fbh1, Cd28, Xpo4, Rnf10, Nbn, Zfand3, Scgn, Osbpl2, Yme1l1, Secisbp2, Snx3, Calcoco1, Trappc5, Ier3ip1, Pglyrp2, Nle1, Duoxa2, Usp15, Shb, Rps27l, Plat, Cimip3, Wdhd1, Mrm1, 9930111J21Rik2,
Zfp236, Supt3, Pak4, Gm10549, Synj2, Pla2g2e, Txndc12, Ccdc88b, Panx1, Rbm4, Tnfrsf8, Atp6v1d, Ccdc112, Gm527, Ift70b, Zfp672, Apc2, Slc30a7, Nf1, Mnmip1, Kmt5c, Casq2, Top6bl, Sdc4, Plekhg1,
Auh, Naglu, Cd244a, Fam241b, Sap30bp, Herc1, Clec2i, Dysf, Dcaf1, Cep41, Gal3st1, E2f1, Ccl2, Sult6b2, Plk3, Rcan2, Smyd4, Cog5, Atp1b2, Fez1, Plin4, Gm2174, Gtpbp4, Eml5, Ptgs2,
Etfb, Tmem163, Zik1, Birc3, Gadd45a, Ccna1, Plekha4, Malrd1, Slc26a9, Slc25a44, Sipa1, Rdh1, E2f6, Prkg1, Mterf2, Cntd1, Tmem39a, Adamts6, Nip7, Rmi1, Fbrsl1, Twsg1, Emc10, Gns, Zfp428,
Arid3b, Heatr6, Septin2, Klhl42, Erp29, Mrpl35, Jade2, Fut7, Ints14, Lrrk2, Ift122, Mrps14, Dnaja3, Bnip2, Rbm33, Prim2, Or51ab3, G430095P16Rik, Fkbp1a, Hes1, Hsd17b10, Ptpn1, Jmjd4, Oaz1, Srp9,
Dnajc12, Desi1, Stat5b, Cux1, Tm2d2, Hmcn2, Ubfd1, Itpr1, Ranbp1, Kif20b, Acvr1b, Txndc17, Ppt1, Dcun1d2, Kcnn4, Diaph2, Sypl1, Rin2, Snhg11, Pwp2, Pitx3, Mier2, Mcrip2, Tmem147, Kat5,
Otos, Tfpi2, Efnb1, Ywhaz, Rpl10a, Retn, Gm10384, Vps39, Supt5, Vps29, Stk35, Tlr13, Cenpt, Spin1, Fggy, Higd2a, Col13a1, Serpinb10, Mtnd4l, Itga2b, Atp6v0a4, Adamtsl4, Rrp12, Asb1, Gm28047,
Smim5, Drc12, Cdk12, Igf2r, B4galt4, Polr3a, Zc3h4, Tgtp1, Dennd3, Apobec1, Atf2, Ddx23, Spcs1, Rbm11, Ints6l, Tbccd1, Armcx3, Serinc5, Pkib, Spmap2l, Capza1, Cfap97d1, Srp19, Cyth3, Golgb1,
Sav1, Kif14, Kif23, Siah2, Crkl, Iqch, Thap2, L3mbtl2, Arih2, Lhx2, Pafah1b1, Clptm1l, Hectd1, Kif5c, Tnfaip6, Slc35a4, Rock1, Anpep, Ugcg, Lsm2, Itsn2, Xbp1, Mettl25b, Rpl10, Tmem273,
Actn3, Mphosph10, Mis18bp1, Cab39l, Il9r, Cavin4, Aifm2, Asb13, Gm21992, Supv3l1, Kat6a, Trim27, Kcnj15, Sirpb1c, Snd1, Mcoln2, Telo2, Gcsh, Cd300ld3, Dnaja1, Usp34, Sdf2, Impdh1, Rnh1, Nek7,
Sugp1, Psmd4, Map9, Pbdc1, Trbv31, Caprin1, Arrdc2, Cux2, Ugt1a6b, Lrrfip2, Ehf, Hsd17b4, Zmiz1, Tbx19, Vcpkmt, Klrk1, Zdhhc15, Alg9, Nupr1, Tmx3, Cxcl11, Osmr, Sun1, Traf5, Dhx30,
Hcn1, Dand5, Prkcg, Memo1, Casp8, Ezh1, Zfp287, Maml3, Tmem245, Nipsnap1, Foxk1, Mettl17, Mrpl9, Rhbdf2, Trmt112, Etfa, Wdr83os, Mrpl13, 1500011B03Rik, Kcnj14, Tmc3, Abl2, Nprl2, Tlcd1, Rpain,
Crygn, Zfp637, Nosip, Anapc4, C2cd2, Abi2, Cpm, Arfgef2, Bclaf3, Tlr7, Ccdc107, Tial1, Slc12a9, Snx12, Fam120a, Nqo2, Ttc32, Cenpx, Mcm7, Fkbp9, Fbxl19, Atp5f1e, Slc14a1, Lrrc39, Zfp64,
Opn3, Scnn1g, Dnal4, Smpd3, Prelid2, Tle2, Trim30a, Atn1, B3galnt2, Bphl, Zdhhc5, Klhl25, Rwdd3, Gpr151, Gm9958, Sphk1, Ikbkb, Tmem116, A830005F24Rik, Ttc3, Slc12a4, Usp14, Cmtm8, Serpinb1a, Gm2042,
Tesmin, St8sia1, Sh2d1b1, Akirin2, Mfsd2a, Eif3f, Batf2, Mapk9, C1galt1, Vma22, Tmem243, Casp4, Map3k14, Osbpl5, Dglucy, Tchp, Gm43302, Stoml2, Gm10719, Lrch1, Rspry1, Impdh2, Dynlt2b, Golga3, Ap1g1,
Lamtor5, Emilin1, Mmp2, Mgat5, Gpr20, Mtmr4, Spty2d1, Cmah, Tnfaip1, Snn, Nnmt, Gm20662, Cimip2b, Stum, Inca1, Nlrp1a, Slc35g1, Elmod2, Pcnp, Mms19, Stkld1, Mettl8, Ufsp1, Ermard, Ghdc,
Osgep, Dock4, Gm21969, Smim12, Znrd2, Dhx38, Hdhd3, Rasl10a, Tnrc18, Ighv1-67, Pyroxd2, Acss2, Pde11a, Fbxo48, Slc16a13, Snx6, Triobp, Dlec1, Irgm1, Tcp10c, Txndc15, Parvg, Rnaseh2a, Kctd17, Pdzk1ip1,
Bmyc, 6030452D12Rik, Usp47, Gchfr, Clcn2, Gemin4, Gxylt2, Nek8, Fcrlb, 4930519P11Rik, Ogfod3, Wdr45, Rimklb, Sertad3, A930002H24Rik, Pcdhga1, Entpd1, Tlcd4, Or6f2, Ciart, Med31, Vamp4, Mprip, Tmem259, Dennd5a,
Tmem94, Klhl22, Foxo6, Muc19, Lnpep, Iglj3p, Fanca, Nedd4l, Ighj2, Cybb, Lamtor3, Nrarp, Terf2ip, Lta4h, Carnmt1, Tmsb10, Popdc2, Cd22, Ptpn23, Nagpa, Tex22, Xrcc6, Ppil4, Ccpg1, Itgb1bp1,
Pdss2, Ints10, Myo18b, Zfp280c, Pals1, Armc6, Hps1, Sstr2, Ldlr, Faap100, Brwd3, Dyrk1b, Ston2, Mrtfb, Gem, Lacc1, Ppm1d, Rcn2, Terf2, Sgk1, Gpr19, Trmt10a, Tstd2, Crebl2, Tnip1,
Hdac5, Eif3j2, Atad1, Gmeb1, Chdh, Ankrd24, Nme7, Camkmt, Fam110a, Lin37, Nrxn2, Mindy3, Psmd1, Egr1, Cdin1, Tmf1, Chst7, Nfkbid, Selplg, Cntnap4, Gpatch3, Pygo2, Jund, Rpf2, Ngef,
Pet100, Cnot7, Noc3l, Rtel1, G3bp2, Siglec5, Ebag9, Ctdspl, Sgsm1, Myd88, Mcph1, Chmp6, B4galt5, Vegfa, Themis3, Ebp, Il2, Setd7, Fem1b, Lgals9, Adck2, Lck, Samd4, Rassf1, Ccnb2,
Btbd6, Mpp7, Nmrk2, Gm3086, Tmem69, Cul2, Rarb, Smim8, Usp40, Nav3, Fhl1, Fam20a, Cfi, Kcnip2, Wdr76, Inppl1, Nfxl1, Ggt7, Irf2, Pgm2, Camk2b, Gatd3a, Oip5, Ehbp1l1, Cpeb1,
Eps8l2, Snap23, Qsox2, Rala, Cotl1, Dguok, Epdr1, Patz1, Fen1, Pars2, Anln, Taf13, Ppil6, Abhd18, Gnpat, Yy2, Tmem14c, Paqr5, Ss18l1, Cnih4, Mras, Hnrnpul2, Ints1, Mroh8, Spryd7,
Thap3, Dmxl1, Tbc1d2, Gtpbp1, Phf19, Hnrnpul1, Slc1a7, Brme1, Hpf1, Dtnb, Or10aa3, Cops9, Slc33a1, Pgpep1, Mdfic, R3hcc1, Dagla, Ccdc17, Oga, Stbd1, Rnf26, Stx17, Mrps18b, Col5a1, Smad3,
Naf1, Suds3, Ndufa11, Ptdss2, Stx11, Jpt2, Defb2, Dcakd, Pkig, Rdh5, Cdc5l, Ufl1, Copg1, Tsc22d4, Schip1, Atosb, Ifit1, Ccm2, Traj41, Ncoa2, Abcc10, Drc10, Slc35e4, Lfng, Ing4,
Akt1s1, Igsf11, Speg, Mdga1, Stk10, Dtx3, Gbp11, Kif7, Atg12, Sh3gl1, Mtfr1l, Ube2g1, Ppp2r3c, Dnah6, Fnbp4, Pif1, Gpam, Nap1l3, Phf3, Ganc, Slc5a5, Trp53, Celf5, Usp24, Map4k5,
Actl6a, Dhrs3, B3galt2, Intu, Mcrs1, Mak16, Mxd4, Med7, Dpp3, Cse1l, Rmnd1, Slco5a1, Dnpep, Mtm1, Dxo, Klhdc1, Eeig1, Degs1, Psma5, Cnih1, H2bc27, Il7, Polr2g, Mbd6, C1qtnf1,
Macrod1, Lix1, Dipk1a, Rnf32, Bmp1, Cntnap1, Rad52, Lcor, Ggact, Mpzl2, Gmfg, Il18rap, Tph2, Slc60a1, Rad21, Rab11b, Sec16b, Eif2s3x, Erlin2, Ndufb6, Rab15, Tmppe, Mmp24, Ppp1r3f, Gm49948,
Ly96, Asrgl1, Prkar2b, Mrps22, Ptgir, Tspyl2, Fndc11, Jsrp1, Hemk1, Tbc1d17, Atp13a2, Pop5, Parp11, Qser1, Rnf130, Ckap5, Vmn1r4, Lat2, Pianp, Ran, 3110070M22Rik, Sdr16c5, Gm20422, Btd, Mrpl55,
Mydgf, Ddx50, Ik, Ppp1r9a, Fermt3, Aprt, Pogz, Bicc1, Taf4, Etl4, Slc35b1, Katnbl1, Paxip1, 4933430I17Rik, Acadsb, Dennd2a, Pinx1, Mtg2, Med24, Slc49a4, Cwf19l1, Pcna, Ly6g5b, Med13, Gabpb2,
Cyp2u1, Lars2, Paqr4, Nckap5l, Ppfia1, Wrn, Coxfa4l3, Siglec15, Pelo, Mat2a, Gabarapl2, Svil, Zfp579, Mcm6, Eef1a1, Ptp4a2, Ttc39c, Lrrc32, Gale, Cdkn1a, Cfp, Rnf14, Dvl3, Uhrf1, Alad,
Thtpa, Kpna1, Jmy, Pakap, Txnl1, Slc39a11, Mrpl1, Pi4ka, Maff, Cops4, Mical1, Otulinl, Smarcd2, Hdac8, Snrpf, Cimip2c, Susd1, Hdac10, Kbtbd11, Cuta, Trex1, Gstt3, Opn1sw, Txnl4b, Mfhas1,
Dnajb2, Sart3, S100a11, Ino80e, Mims1, Myo5b, Smndc1, Slc6a8, Ndufb4, Lancl1, Clhc1, Trmt44, Dab2ip, Zkscan14, Ptpn2, Cbln3, Glb1, Bcas1, Abcd1, Selenon, A530084C06Rik, Coq7, Gm3625, Tmem132a, Ddx59,
Dnttip1, Cdk1, Fabp4, Ca4, Prkch, Scarf1, Alpk2, Map3k6, Nup153, H2ac20, Slc10a3, Prx, Smarcad1, Bdkrb2, Ranbp9, Cmc1, Tomm5, Rell2, Nsmce1, Afdn, Pabpn1, Hes6, Gk5, Snx25, Lmbrd1,
Ppih, Tmem220, Fam98a, Mfap1a, Commd8, Kmt2e, Brf1, Nmt1, Idi1, Lonp1, Tbc1d23, Zfyve28, Tmco4, Dennd4a, Crabp2, Zfp622, Kcnab2, Gm10720, BC051142, Napb, Wbp1, Cd3g, Fam240a, Selenoh, Dnah1,
Csnk1a1, Csgalnact1, Fchsd2, Foxn3, Slc40a1, Macf1, Pabir2, Pik3ca, Xylt1, Gins2, Ccdc13, Aldh3a2, Supt4a, Cope, Ccni, Cmtm2a, Rnf146, Tyms, Ccne2, Spred3, Tbc1d22b, Morf4l1, Cspg5, Mylpf, Vamp5,
Kctd9, Mlph, Fbxl8, Rab20, Apmap, Uggt2, Snapin, Serac1, Ank3, Sla, Lyrm1, 4930455H04Rik, Mrpl15, Cd300ld, Ndufaf6, Snapc4, Trappc4, Mtnd1, Itpripl2, Nmnat1, Smarcc1, Pex26, Sostdc1, Smim10l1, Ctsz,
Plekhg5, Ncoa1, Id1, Ctsh, Rbis, C1s1, Zdhhc3, Pepd, Rarg, Adk, Fam50a, Hdhd5, Lmo1, Apbb1ip, Fech, Ripk3, Synm, Dhx57, Col6a1, Jmjd1c, Arb2a, Dcn, Crtc3, Glo1, Des,
4930564D02Rik, Blzf1, Pkdcc, Acap1, Rgsl1, Cisd1, Hspa8, Haspin, Stpg1, Fpr1, Nxt1, Mrps2, Hcfc1r1, Astl, Etfdh, Narf, Mpv17, Rhbdd3, Itgb8, Cdhr4, Clec4a4, Mx2, Itga6, Metap1, Sar1a,
Zfp655, Nadk2, Man2b1, Tbx4, Trbj1-2, Psmb6, Rgs11, Snu13, Orc6, Dis3l2, Pigw, Garem1, A530064D06Rik, Parpbp, Oosp1, Strip2, Polr3h, Rbm43, Tnfaip3, Egln2, Zfhx2, Ccrl2, Apbb1, Nub1, Med4,
Abcc5, Exoc4, Slc25a39, Asb4, Gmnn, Peak1, Rhoa, Rhobtb1, Tma7, Rnmt, Mdh1b, Cntrl, Ap1b1, Spag9, Grcc10, Rgp1, Erc2, Plxnb3, Fgfrl1, Wrap73, Mt3, Cd9, Gtf3a, Tardbp, Mrpl52,
Gnpda2, Rps26, Ifitm1, Lamc3, Abcb1b, Gcm2, Rrs1, Dlx4, Igbp1, Tti1, Gls2, Bard1, Smarca4, R3hdm2, Ints4, Pdk3, Timm21, Rnf34, Lekr1, Dnali1, Prmt3, Tmem260, Csf3, Atg3, Clns1a,
Rnf167, Anxa11, Cacng2, Nifk, Pyroxd1, Tulp3, Exd1, C1ql2, Ttc24, Pin1, Zfp27, Uggt1, Uba52, Mapk14, Spring1, Ifi206, Lbr, Tefm, Rgs2, Kiss1r, Ccdc159, Fdx2, Pcdhgc3, Disp2, Jup,
Cebpd, Foxc1, Zswim4, Blnk, Dclk2, Farp2, Folr1, Clcn7, Sesn1, Adam10, Pttg1ip, Vps53, Sack1f, Socs1, Cryba2, Nr4a2, Phf7, Wdr31, Pigh, Pdcd4, Rplp1, Xpnpep1, Tbl3, N4bp2, Abca2,
Dera, Mdfi, Cipc, D930020B18Rik, Mcfd2, Cib2, Syt11, Hipk3, Acat2, Prr13, Itfg1, Ilk, Brca1, Gpn1, Eif3g, Tapbpl, Arpc5l, Gnl1, Fbxo30, Rwdd2b, Lrrc8d, Flnc, Spred2, Ak8, Tmem42,
Dusp4, Tmem278, Ap1ar, Misfa, Ergic2, Tbc1d12, Tnfsf8, Mcoln3, Alcam, Mef2d, Myo9b, Efhb, Nabp2, Liph, Ndufs5, Wsb2, Syngap1, Cd8a, Hbb-bs, Swsap1, Ctnnal1, Bend6, Wac, Bpnt1, Vkorc1,
Psmb8, Cpne1, Psmb4, St3gal4, Sub1, Rpl39, Shcbp1l, Lypd8, Stk38l, Ca9, Znrf2, Hspb2, Zscan26, Styxl1, Usp43, Ston1, Dnai4, Mrpl38, Zeb2, Commd1, Bloc1s1, Ubald2, Isca2, Rpl18, Pim2,
Zfp346, Ect2, Chd1, Spg11, Itpkb, Spata2l, Mtcl2, Tmem64, Miga2, Ca13, Ambra1, Tmcc3, Dse, Chst11, Nbeal2, Fis1, Nol12, Psma4, Senp1, Nek1, Maea, Fam234b, H2ac23, Blmh, Mlkl,
Gmcl1, Gnb1l, Epb41, Pgap4, Rab3b, Dnai7, Zfp938, Suco, Tex264, Coq10b, Mcl1, Cd276, Gigyf2, Mbnl2, Dhrs7b, Tagln2, Hspa4l, Mrps18c, 4933406P04Rik, Wnt9b, Sarm1, Ifitm5, Idh1, Pate1, Cimip5,
Pcgf5, Dld, Baiap2, Lrba, Cnot9, Chm, Abhd3, Cdkn2b, Atg10, D830039M14Rik, Zbp1, P2ry1, Cdkn2aip, Cd207, Nr1h2, Zfp184, St6gal1, Rassf2, Efemp2, Sbno2, Ascc3, Ric8b, Med21, Nthl1, Map2k3,
Laptm5, Tmed5, Slc6a6, Pex11a, Ccsap, Cmc2, Ssna1, Klhl26, Bicd1, Mpo, Fut4, Sdhb, Srsf2, Pramel16, Slc66a1, Fbxo2, Ugt1a6a, Lrp12, Eif2ak4, Tcp11, Hpn, Tle1, Nubpl, Dedd2, Cep19,
Bmal1, Rab5b, Kcnn1, Serinc1, Hoxd1, Tmem200a, Cep76, Mid1, Stx6, Arpc1a, Serpinb9, Ctps1, Golga1, Wdr54, Qpctl, B4galnt4, Crtc2, Txndc5, Tbc1d16, Abcg1, Deaf1, Map2k7, Ankrd17, Serpina3i, Tmc6,
Rabl3, Polr1h, Pdzd2, Usp9x, Ddx1, Cdca4, Rsrp1, Plvap, Hes2, Avil, Azin1, Traj57, Orm1, Meak7, Lipt2, Ddx11, Bcdin3d, Trmt10b, Slc67a2, Exosc3, Slc16a1, Cep89, Dctn3, Clip2, P2ry12,
Chka, Ankrd10, Slc66a3, Marcks, Rps6, Zscan25, Dnajb1, Fbxl15, Leprot, Dyrk3, Trappc12, Psap, Pgrmc1, Mettl21a, Tmem192, Cul9, Tbc1d5, Rab27a, Rnf145, Letm2, Pax5, Tmem167, Abcc3, Ate1, Il6st,
B4galnt1, Lemd3, Tcerg1, Ak9, Ppp2r5d, Prr3, Scimp, Syt17, Ptdss1, Ankle2, Pdzd8, Calm2, Pipox, Add1, Magi2, Mmp8, Sqstm1, Cd300a, Atf7ip, Arf3, Nkiras2, Adh4, Mast3, Tpx2, Trip13,
Gabpa, Cbfb, Znhit1, Eif2b2, Rad1, Derl1, Myl6, H1f3, Cul4a, Ndufb9, Stau2, Diaph1, Atg2a, Syn1, Sqle, Arfgap2, Gtf2e2, F8a, Gdap1l1, Topors, Sympk, Nrp2, Mink1, Ipo8, Lig1,
Abcb7, Islr, Rplp0, Msh6, Nuggc, Ptpn9, Rnf216, Ubxn2b, Rinl, Sccpdh, Mab21l3, Acp5, Lgals7, Dcaf8, Wdr45b, Mmd, Sac3d1, Iws1, Agfg2, Dus3l, S100a4, Smc1a, Lsm4, Pycr3, Aimp2,
Foxo3, Zkscan5, Eef1b2, Kcng4, Tdp1, Psmb5, Tmem201, Klf4, Prrg1, Pak2, Dnah9, Atrnl1, Cd27, Birc5, Faim, Cryl1, Mafg, Psma1, H1f1, Oas2, Atraid, Ctla2a, Cxcl3, Slc68a2, Acox1,
Fam219b, Csf3r, Gna13, Mafk, Gimap4, Ctxnd1, Hoxa1, Eif1, Pigc, Ccdc9b, Spata13, Pced1a, Bdh2, Fam222b, Zbtb2, Enpp5, Mcf2l, Fam161a, Cdk5rap3, Gfod1, Syne2, Dhx37, Gm20661, Pkd1l2, Ppp1r13b,
Hgfac, Spc25, Tmem203, Mmp9, Chst10, Neu1, Bpifc, Dusp16, Ttbk1, Slc22a4, Mrpl43, C1ra, Cacnb3, Tmem160, Comt, Txnrd1, C130050O18Rik, Litaf, Crtam, Repin1, Asgr1, Gm13547, Fbxo45, Srebf1, Rasl10b,
Med19, Zfand1, Cfb, Tmem120b, Nup133, Rcan1, Anxa2, C2cd4b, Fam171b, Ribc1, Insl6, Kcnu1, Hyi, Dmac2, Spsb3, Gm9903, Acsf3, Cdc6, Zc3hav1l, Sema4b, Tek, Amz2, Sptbn1, Wapl, Lrrc56,
Tcaim, Hdac6, Snrpe, Ndc1, Atp8b3, Glis3, Icam2, Golga5, Lpin2, Polr2a, Foxj2, Cxxc1, Pmvk, Rab3gap2, Sh2d1a, Mbtps2, Kmt2d, Slc1a5, Srek1ip1, Eef1akmt3, Nsun3, Mfng, Acsl1, Sema3f, Alg2,
Dhrs1, Tasp1, Syp, Rundc3b, Tnfsf13b, Cdr2, Amd1, Kbtbd3, Klhl38, Actg2, Zfp322a, Pcf11, Abca7, Usp32, Siva1, Zfp830, Bace1, Trim56, Trbj1-3, Ube2l3, Lmln, Taok1, Dip2b, Ankrd35, Cd74,
Rab5if, Nubp1, Ift38, Tgtp2, Kdm4b, Sdcbp, Lpin1, Ccdc192, Senp3, Nup54, Map4k2, Mtcp1, Ppip5k2, Ydjc, Daglb, Ubp1, Il20rb, Zscan21, Abca4, Tubg1, Rlbp1, Dctn1, 2310057M21Rik, Ltbp1, Ak6,
Slc35e2, Fahd2a, Hadh, Malsu1, Tbc1d8, Dhx36, Pcgf3, Heatr5b, Loxl1, Lrp6, Klhl15, Thyn1, Ajuba, Pitrm1, Snapc2, Tm9sf3, Cdk4, Mtbp, Gm20449, Cry1, Adra1a, Mfsd12, Fbxo47, Bank1, Fam174a,
Cep290, Rhebl1, Pgm3, Atp8b2, Il1r1, Xkr8, Jaml, Syne3, Pinlyp, Zfp954, Atic, Serpinb9c, Tatdn2, Stard3, Ptrhd1, Rgs3, Crls1, Maf1, Srsf6, Wdpcp, Coq2, Efhd2, Lrriq3, Cmtr2, Atp5mc2,
Gm6034, Wdfy1, Foxm1, Pkia, Vars2, Gramd4, Jag1, Tceanc2, Lars1, Tmem186, Arl5c, Traj39, Dcun1d4, Irf2bpl, Slc13a3, Usp25, Plekhm1, Mob3c, Ccdc59, Clasp1, Ptpro, Leng8, Kifc2, Iglc2, Fryl,
Ppp2cb, Clec2h, Cck, Grik1, Kars1, Ifnar1, Ube2m, Hs3st1, Appl2, N4bp1, Irf2bp2, Crcp, Phlda1, Tatdn1, Pola1, Rlim, Rcn1, Fbxo11, Uqcrb, Ssh1, Hmbox1, Gfi1b, Dlg2, Cand1, Nomo1,
Ndrg4, Fnip2, Zfp326, Adamts17, Kif24, Spata7, Ttll5, Nfatc3, Rpusd4, Zfp110, Nanos1, Nfam1, Dnah8, Slc2a9, Sh2d2a, Dnaaf3, Cct3, Anxa3, Crlf1, Jmjd6, Ola1, Cdkn2c, Papln, Cyb561, Aco1,
Fuca1, Nmrk1, Fam114a2, Phospho2, Psmg1, Ppp2r2a, Hoxa4, Mdh1, Cmtr1, Zfp263, Cyp1b1, Taf1, Lrp1, Nme2, Trappc13, Prdm15, Tor2a, Hmx2, Cbarp, Pxmp2, Cxcl5, Trem3, Mkrn1, Fam13a, Srd5a3,
Tubgcp3, Apc, Cd1d1, Chd3, Atp9a, Ube2z, Plekhm3, Fastkd2, A730049H05Rik, Larp1, Tiprl, Ech1, Slc38a1, Grhpr, Gamt, Lpin3, Foxa1, Polr3e, Dusp23, Eef1akmt4, Spa17, Eif4g2, H2-Oa, Neurl4, Rps8,
Tnfsf4, Fastk, Dux, Dnase2a, Them4, Washc2, Smyd2, Aarsd1, Osbpl10, Wdfy3, Gpr162, Oas1a, Zfp407, Ptgr1, Spry4, Rabl2, Casp7, Smim3, Mindy2, Katnb1, Rnf31, Tmtc4, Ift20, Macir, Dph5,
Eps15, Kif21a, Xrcc3, Dnaaf11, Cfap210, Mrpl10, Zfp526, Garin5a, Ahcy, Kcnrg, Tnfrsf25, Lrrc14b, Pik3c2b, Ccdc38, Slc29a3, Gtpbp3, Scrt2, Eif3e, Cfap58, Rab33b, Phf10, Afg3l2, Ptk7, Rfx3, Atr,
Hykk, Pcnx3, Zfp395, Bap1, Eef1g, Rrn3, Cryba4, Chil5, Klc1, Dnaaf5, Ikzf5, Nr4a1, Camsap1, Txnrd2, Stmn4, Nphp3, Rpl23a, Septin1, Zfp386, Klhl10, Tmed10, Eefsec, Uchl5, Reps1, Sdk1,
Mtf1, Lhpp, Taf6l, Eif3i, Amn1, Zfp451, Tex26, Tfr2, Get4, Trappc1, Lpcat4, Slbp, Zfp82, Rab3gap1, Dock7, Cenpf, Ubap2, Ten1, Hmgn3, Ccdc50, Ensa, Nsdhl, Treml6, Dhrs9, Rps6ka4,
Bola1, Ireb2, Pheta1, Esyt1, Sec22b, Cox5b-ps, Eif1a, Ehbp1, Rad9b, Cd163, Runx3, Llgl2, Pik3r3, Cd109, Trps1, Tmem184c, Ppwd1, Rbmx, Itch, Mgat4a, Larp4b, Cercam, P4ha1, Wnt10b, Psma2,
Adamts3, Osgin1, Zfp24, Scamp4, 4930544D05Rik, Skic3, Ikbip, Thap11, Gpr137, Tor1b, Imp3, Card6, Tbce, Fam180a, Trim2, Spata33, Clic1, A430033K04Rik, Nat2, Lyrm7, Ssb, Rpl36a, Bcl6b, Abraxas2, Atpaf1,
Emc7, Rabac1, Nfia, Ssmem1, Ccdc179, Skil, Cd80, Vps72, Polr2k, Rsl24d1, Mrln, Timeless, Myo1e, Mettl23, Mov10, Adat1, Mrfap1, Met, Pik3c3, Dhx8, Safb, G6pc3, Nup35, Syvn1, Zc3h10,
Trp53i11, Yipf1, 2810021J22Rik, Dclre1b, Tvp23b, Dhx29, Emc6, Dlx1, Vps50, Eme1, Mthfd2l, Poc1b, Celf1, Klrc1, Slc7a1, Metrnl, Tiam2, Atg7, 9430015G10Rik, Ddn, Htr1a, Gsto2, Ap2a2, Slc60a2b, Mbd2,
Flt3l, Ccr10, Nxf1, Dnajb11, Yars1, Rcbtb2, Foxj1, Ino80, Luc7l3, Zzz3, Ccny, Ano10, Eftud2, Nhp2, Chuk, Kif20a, Tgfb1, Tmem59, Sfrp4, Ddias, Psmb9, Mrpl19, Tm4sf1, Dpep2, Abca3,
Nme6, Zfp593, Mogat1, Krtap12-21, Btnl9, Zfp146, Txndc11, Thg1l, Tnf, Zfp638, Il33, H2bc22, Dusp13, Gm3604, Slc35a1, Mthfs, Ddx39b, Sytl1, Tarbp2, Parl, Zmpste24, Rnf169, Ace, Cox4i1, Ache,
Slc16a9, Il6, Rbm26, Fbxw5, Manea, Wscd2, Traf6, Zc3h18, Mgat4c, Rnaseh1, Pax8, Dbil5, Mettl26, Scyl1, Ebna1bp2, Ube2e3, Polg2, Zfp612, Btbd2, Nhsl1, Trim11, Pnpla7, Spsb1, Galnt7, Gtf2e1,
Lpcat2, Zfp949, Lingo3, H2ac6, Ptpn13, Itgb4, Ccdc63, Zfp748, Slc39a4, Ldhb, Mbtd1, Ctsw, Slc39a9, Npr1, Cd72, Ssu72, Eif4e2, Dok2, Cradd, Nhlrc2, L3hypdh, Lamp1, Mvk, Fam241a, Zbtb32,
Wnt9a, Ttc16, Uros, Slc5a6, Tpgs1, Vps25, Phf14, Taz, Gli2, Cep120, Ap5s1, Tomm34, Grk3, Ggnbp2, Shroom2, Myo1h, Ctdnep1, Idh3b, Angptl2, Ankrd26, Tpr, Tmem126b, Romo1, Slc15a3, Tnik,
Asb15, Myo1c, Tomm7, Napsa, Cerk, Tspyl4, Palb2, Slfn1, C1rb, Bach1, Fbxl6, Serpinb7, Prpsap2, Rps3a1, Stx4a, Dusp6, Rbm25, Fastkd1, Rpl7, Pask, Pcyt1b, Prxl2a, Plekhb2, Nt5c3b, Fcer1g,
Gmppa, Kif9, Klhl24, Prkcd, Kantr, Atg2b, Scd4, Sag, Gltp, Ccdc28a, F8, Npepl1, Prune2, 2010109A12Rik, Serpinb12, Npdc1, Nr1h4, Rdh12, Yeats4, Mybbp1a, Mob1a, Samd15, Cped1, Rpl37, Slc71a2,
Ppp1cc, Cdk16, Adamtsl1, Zc4h2, Ube2e2, Tph1, Cc2d1a, Dcst1, Wwp1, Dmap1, Drc8, Htra1, Tpk1, Cers4, Fcrl5, Cenpq, Brk1, Exosc7, Ctdsp2, Sdr39u1, Ptpru, Flrt3, Ppfia4, Pdcd11, Tcaf2,
Atrx, Cygb, Dok1, Scpppq1, Selenbp1, Krtap4-16, Ddah2, Timd4, Pip4k2a, Eci2, Snrnp48, Mzt2, Smg7, Cd84, Pex7, Wdr38, Rnf185, Ptpn5, Cyth2, Trpm5, Cul5, Zfp592, Trim28, Erh, Prepl,
Cacybp, Ptprd, Nucleolin, Myo15b, Pcsk2, Gtpbp8, Prorsd1, Taf3, Etv4, Zfr, Ggnbp1, Kdm7a, Plcd1, Bahcc1, Chchd5, Slc16a14, Or6k2, Arhgap11a, Irf1, Wdr36, Rnf213, Cct2, Tmem97, Xrcc5, Anks3,
Akr1c20, Trgj4, Cd47, Brd7, Pcgf6, Rictor, Dnajb4, Flna, Camk1d, Pilrb1, Snrpa, Depp1, Taf1b, Hmces, Washc4, Tasl2, Spmip2, Nubp2, Megf11, Rabgef1, Slc4a11, Clcf1, Dio2, Rbpms, Kifbp,
Spidr, Vsir, Upf2, Selenot, Rpl4, Ift46, Socs3, Calr3, Armcx4, Agtpbp1, Kank2, Bpi, Meis2, Gorab, Acbd6, Rad17, Trim39, Arhgap18, Fbxl17, Ociad1, Mzf1, Rigi, Ddx6, Rps6ka2, Dnajc5g,
Lyar, Polh, Srsf9, Rp9, Pex12, 4933424G06Rik, Elac1, Rpl15, Snx18, Slc17a9, Faap24, Fam8a1, Thop1, Rasl12, Mcur1, Map3k12, Nmd3, Hacd4, Tmpo, Hif1an, Gdi1, 6430548M08Rik, Dnmt3b, Exoc1, Stom,
Abl1, Clec10a, Nup107, Lamtor1, Nrip3, Gm5113, Nckap5, Cops2, Ints8, Atp5po, Vav1, Lgi4, Ccdc93, Iscu, Dgcr2, Zfp553, Armc9, Hat1, Elob, Kcnh4, Pomgnt1, Pkhd1l1, Pet117, Tmem123, Unc93b1,
Tbx20, Cwc27, Gje1, Morc3, Pcca, Plk4, Lpl, Dixdc1, Tfip11, Las1l, Pdxdc1, Ndor1, Ppp1r10, Ccdc86, Zyg11b, Calml4, Mis18a, Ssrp1, Atrn, Fastkd5, Hivep3, Inpp4b, Pram1, Fmo1, Ncaph,
Zmynd19, Fig4, Gm42688, Mdc1, Zcchc2, Rbpms2, Sp1, Cul7, Zfp950, Axdnd1, Tia1, Grid2ip, Pigq, Trib3, Cask, Caap1, Oplah, Mki67, Nfil3, Nrdc, Cdon, Atp11b, Rpp38, Kif1c, Foxo4,
Kcnh6, Zfp652, Disp1, Rab8a, Srsf11, Rab34, Pde1a, Rsph9, Rab42, C1d, Timm17b, Msl3l2, Lipg, Oaz2, Pigg, Tbc1d9b, Ccdc30, Comtd1, Slfn3, Nup85, Pip4k2b, Clec4a2, Kctd2, Rwdd1, Uevld,
Cass4, Il10ra, Cldn4, Brca2, 4930519G04Rik, BC025920, Cers5, Tspan5, Hdac7, Fam161b, Mtfmt, Deptor, Zcchc7, Ogfr, Cnr1, Scx, Erap1, Tmub1, Aoah, Cabyr, Actr3b, Gas2, Erlin1, Cd40, Ifitm2,
Hnrnph2, Hnrnpa3, Krtap5-3, Fibp, Gm10800, Fastkd3, Pkm, Rbm47, Sanbr, Osm, Cenpc1, Ankrd60, Arhgap19, Prok2, Fyttd1, Skp1, Zdhhc16, Zbtb18, Elf1, Wdr18, Thap4, Afg2a, Zbtb1, Mx1, Hyou1,
Ttc8, Il24, Top1mt, Notum, Or52n4, Zbtb34, Rasgrp2, Srsf10, Usp37, Mpp2, Glt8d2, Tor1a, Zfp790, Oas3, Kdm5b, Tecr, Slain1, Garnl3, Slc9a6, Zfp282, Snf8, Mrps28, Serpini1, Dtwd1, Arhgap26,
Ttc39d, Dad1, M6pr, Tmem208, Septin7, Rnf5, Ndufv2, Eloc, Suz12, Urgcp, Bbs7, Cyp27a1, Cep78, Was, Shq1, Knl1, Ostm1, Lrp10, Fbll1, Tnfaip8l1, Thoc7, Tcf19, Sft2d1, Fam117a, Fmnl1,
Cdk5r1, Apobr, Lyve1, 9430069I07Rik, Aqp3, Adgrl3, Ppcdc, Ewsr1, Rtl5, Sestd1, Trbv23, Abcb6, Actr10, Lbx2, Actr5, Pitpnb, Cfap126, S100a8, Pnpla8, Or51a10, Med26, Anks6, Zscan20, Gatad1, Fbxo28,
Ddit4, Nmral1, Mlf1, Rasa4, Zcchc14, Kctd18, Syn3, Rab43, Coro2b, Toe1, Shcbp1, Havcr2, Mbnl1, Nt5e, Slco3a1, Itgb1, Ppp6r1, Slc5a10, Sh3kbp1, Fasn, Hyal3, Gna11, Stip1, Tyw5, Rps6kb2,
Ankrd50, Foxp1, Pfdn2, Fanci, Adam3, Rev1, Samd10, Rnd1, Nrep, Rtcb, Tbata, Eogt, Tubb3, Dot1l, Plin3, Slc27a2, Tmem51, Slc18a1, Dgat1, Cspg4b, Hnrnpd, Thsd7a, Lsp1, Gphn, Kctd12b,
Tnni2, Arhgef37, Arl2, A930033H14Rik, Csf2rb2, Dnai3, Etnk1, Rpl13a, Noazfp, Arid4b, Ctns, Card9, Tmigd1, Gm5464, Nav1, Nom1, Usp46, Ralbp1, Safb2, Dph1, Spdya, Paqr8, Slc25a1, Zfat, Nus1,
Zdhhc17, Scand1, Tmem256, Carm1, Ntn3, Saal1, Zfp408, Rad18, Hlf, Rps6ka5, Tmem101, Pjvk, Soat2, Elovl6, Lxn, Hnrnpr, Fkbp2, Ap1s1, Gcn1, Gprc5c, U2af2, Cdkl5, Tmem248, Tbp, Pgam5,
Arhgef5, Hfe, Eif4h, Cstf1, Mtrf1l, Otogl, Emx2, Dolpp1, Pkn1, Cd300e, Fgfr1op2, Sigmar1, Thnsl1, Zfp946, Clint1, Gm14410, Ppp1r15a, Oasl1, Slc2a6, Esam, Il18r1, Vps52, Gpr18, Slc30a1, Ado,
Ilkap, Prmt9, Sclt1, Rsad1, Klhl11, Psg16, Cyb5r1, Tmem154, Brwd1, Stard7, Clasp2, Cnot11, Ap2b1, Dhfr, Med11, Gmds, Nprl3, Zfp729b, Nin, Rasal3, Kif2c, Ezr, Otulin, Crebzf, Xkr4,
Wdr89, Taf5l, Ndufs2, Wdr3, P2rx5, Ahrr, Lrch3, Crebrf, Tyro3, Dnajb5, Adamts10, Zfp36l2, Zfp658, Niban2, Rbms1, Inpp5e, Lrrc10b, Inhba, Gpat4, Spata1, Nacc2, Grin1, Ube2c, Cobll1, D630039A03Rik,
Herpud1, Gcfc2, Cyb5b, Il2ra, Bmpr1a, Radx, Zfp784, Polr2m, Klk9, Ubxn11, Ca5b, Fam222a, Bicdl1, Bhlhe41, Nf2, Hira, Septin11, Svep1, Dach2, Map2k1, Zer1, Mecp2, Men1, Rab11fip5, Cebpa,
Phykpl, Dhx34, Mrpl3, Ptcd3, Large1, Vps35, Tmx1, Gucy1a1, Il10rb, Hspbap1, Brd8, Med14, Dennd11, Arhgef9, Il21r, Tuft1, Kif21b, Tsc22d1, Osgepl1, Flywch2, Ak4, Cast, Fez2, Sh3d19, Umad1,
Frat1, Gins3, Med1, Srsf3, Sema3g, Clasrp, Rbm15, Rnf170, Sh2b1, Fyco1, Nsd3, Klf7, Pex1, Lrrc3c, Ltf, Mrm2, Abcc4, Ark2c, Gm9776, Nptn, Amigo1, Gapt, Hap1, Gstm5, Eea1,
Napepld, Nr3c2, Anxa1, Cpeb2, Pold4, Trbv12-1, Plch1, Dph6, Gm28043, Lcp1, Fabp5, Spo11, Sdha, Mnd1, Cat, Galr3, Tmed1, Rab3a, Thada, Derl2, Duox2, Fbl, Cxcr5, Dhx58, Vps37a,
Spaca6, Nacc1, Nisch, Spx, Pitpna, Rmc1, Nol8, Ggcx, Mrpl45, Zfp420, Meig1, Fn1, Dda1, Psrc1, Efnb2, Rapgef3, Cds1, Pmpcb, Eloa, Stau1, Nop10, Fam199x, Sugct, Hic2, Ttc7,
Pea15a, Bcl2l13, Tas2r137, Emc1, Mcc, Tdp2, Mbd3, Trmt10c, Prl6a1, Casp1, Tubb4b, Saxo6, Snrpd3, Metap2, Snx32, Mrgprf, Ssbp3, Morn5, Polr1b, Egfr, Osbpl7, Bcl2l14, Clip1, Abcf1, Hoatz,
Ppa2, Dsn1, Ankk1, Grsf1, Tra2b, Commd7, Sike1, Rassf3, Uhrf2, Arnt, Slc9b2, Rasl11a, Apoo, Tspan33, Rell1, Cgrrf1, Cmpk1, Asphd1, Bloc1s2, Ipo9, Zar1, Taldo1, Rilp, Rnase4, Pgls
